Organism: Homo sapiens
Source: Harmonizome dataset DepMap CRISPR Gene Dependency
Set type: cell line
Association: gene-cell line associations by sensitivity of cell line to gene knockdown
Measurement: relative cell proliferation

Genes (182):
RRAS2 ATOX1 RNF166 AIMP2 NABP2 WRAP73 ALKBH8 PSD4 MAGIX KIAA1191 DMAC2 PRSS50 SYT5 FEM1A TULP2 ZKSCAN5 ATF5 MAN1A2 THTPA WDR89 SRD5A3 ADM5 DDX31 CHGB VENTX
TAGLN2 ABCB9 NDUFAF5 CDPF1 FAM161B INPP4A CCND2 PUS1 GPSM3 OGFR APOLD1 NSUN5 TXNDC17 MTCH2 CR1L ST6GALNAC4 ERICH4 KRTAP19-3 CNPY4 BHLHA15 ZNF155 RAMP2 TMEM40 CEND1 MRGPRE
SYNGR4 PER2 IFITM2 SSX1 SURF1 FRG2C OR2M7 MRPL52 TMEM165 MDM4 TMEM89 FBXW9 MTERF4 APOC1 SH2D3C CAND2 LCN10 KRTAP10-11 HAX1 HCN2 PHACTR4 CCDC78 CUL7 DOCK6 CIB4
SLC25A25 LMTK2 CHP1 ZWILCH NAXE POGK ZNF581 FGFR1 RTN3 OR10G2 CHD1 EXOC4 GDF11 AKR1D1 ZNF674 FOXRED1 VPS37C GTPBP10 CYS1 ECM1 OXSM YAF2 UQCC2 CYTH2 NAT14
KRT10 FANK1 FRS2 PIDD1 VTCN1 LENEP NDUFA10 PPARGC1B ZC3H3 MUSTN1 YJEFN3 ENO3 ITGA5 ENSA MIIP HADHA CCDC180 SEZ6 COMMD5 C1QTNF9 SLC35G3 NPR1 CARS2 PSMB10 TMEM242
ALDOC TP53I3 MTIF2 GRSF1 SELENBP1 TTBK1 OR10C1 GPAT2 TRIT1 ZNF124 DDX17 OR10G4 ZNF653 TXN2 PRR30 ATAD5 SPICE1 THOP1 NDUFB2 PDIA3 TFB1M SREK1 TDP2 RHOXF2B TCHH
RFFL OR51S1 TASP1 MYT1L RRAGD COQ8A NOA1 TOM1 CDCA3 CSDC2 PARN CIBAR2 MTIF3 ARMC6 MTFMT FASTKD5 PYM1 COA8 HDAC1 GNG13 GOLGA8M PPM1G STEEP1 LYSET TIGD3
ABHD17A ADAT2 CTRB2 SLC35A2 DPP3 GREB1L OSM

Set: A2780
Link: https://depmap.org/portal/cell_line/ACH-000657
